Organism: Homo sapiens
Source: Alliance of Genome Resources disease annotations
Evidence codes: IAGP association of genotype and phenotype

Associated genes (1):
- NPHP1 (nephrocystin 1): implicated, IAGP

Disease: Senior-Loken syndrome 1
A Senior-Loken syndrome that has material basis in homozygous mutation in the NPHP1 gene on chromosome 2q13.
Identifier: DOID:0061277
Synonyms: SLSN1
Parent terms: is a Senior-Loken syndrome
